Organism: Drosophila melanogaster
Source: TransmiR v3, ChIP-seq

Level 1: binding at a predicted promoter (40):
dme-bantam, dme-mir-1005, dme-mir-1007, dme-mir-10404, dme-mir-193, dme-mir-2283, dme-mir-2489, dme-mir-2535b, dme-mir-275, dme-mir-279, dme-mir-282, dme-mir-2a-1, dme-mir-2a-2, dme-mir-2b-1, dme-mir-2b-2, dme-mir-305, dme-mir-33, dme-mir-3644, dme-mir-375, dme-mir-4943, dme-mir-4946, dme-mir-4951, dme-mir-4954, dme-mir-4956, dme-mir-4957,
dme-mir-4962, dme-mir-4968, dme-mir-4972, dme-mir-4975, dme-mir-4977, dme-mir-4984, dme-mir-8, dme-mir-92a, dme-mir-92b, dme-mir-9370, dme-mir-9375, dme-mir-9380, dme-mir-9384, dme-mir-996, dme-mir-9a

Transcription factor: HDAC11 (Histone deacetylase 11)
